Organism: Saccharomyces cerevisiae S288C
Source: Gene Ontology annotations
Aspect: biological process
Evidence codes: IMP mutant phenotype

Genes annotated directly (2):
- RSP5 (NEDD4 family E3 ubiquitin-protein ligase): involved in, IMP PMID:14608372
- NUP100 (FG-nucleoporin NUP100): involved in, IMP PMID:27932586

GO term: regulation of tRNA export from nucleus
Any process that modulates the frequency, rate or extent of tRNA export from nucleus.
Identifier: GO:2000238
Synonyms: regulation of tRNA export from cell nucleus; regulation of tRNA export out of nucleus; regulation of tRNA transport from nucleus to cytoplasm; regulation of tRNA-nucleus export
Parent terms: is a regulation of RNA export from nucleus; is a regulation of ribonucleoprotein complex localization
Regulates: regulates tRNA export from nucleus
